Organism: Homo sapiens
Source: Harmonizome dataset Rummagene Transcription Factor Associations 2026
Set type: transcription factor
Association: gene-transcription factor associations from automated text-mining of biomedical literature
Measurement: association by text-mining

Genes (884):
WEE1, VRK2, ADRA1D, HDAC2, TPMT, BACE2, ALOX5, PSEN1, PRKCE, LIPC, DPP8, CA4, RARA, DCTPP1, MAPKAPK5, HAO2, CTSV, HSD17B1, PHF8, ADORA2B, CYP17A1, FEN1, CA6, BMP4, INSR,
PREP, PTK6, GSTP1, PPARA, NPBWR1, DTYMK, PTPN1, ADCY10, AKR1B1, CYP3A4, CAMK2D, EIF2AK2, NEK2, TNFRSF10A, CA14, FGFR3, UGCG, PTGER1, TNNC1, PDE3A, F10, GABRA5, APH1A, MAK, TBK1,
RASGRP3, CTSB, EDNRB, SLC5A2, FABP4, GPR55, AMPD3, HSP90B1, MMP2, SLC6A9, GRIA2, ADA, GSTM2, CPB2, CDC25A, CYP51A1, PLK1, PDE9A, P2RY1, ECE1, EGLN3, CYP11B2, PRKCH, NAE1, TAOK1,
KCNA3, PLAUR, TXK, HTR7, HTR4, MMP12, BACE1, ASAH1, IGF1R, LDHA, OPRM1, LGMN, MMP26, KCNJ3, PABPC1, NPC1L1, KIT, IKBKE, MAPK8, SPHK2, PTGS2, FBP1, SLC22A6, HSP90AA1, CYP19A1,
UBA2, GPR18, TYR, CDK8, DYRK2, AHCY, F2, KCNJ5, COMT, CCNA1, CYP26A1, PPP1CC, MAPK14, CDK5, GRM5, SLC2A1, INCENP, PIK3CD, ADAM17, CTSF, ACACA, TDP2, PLK4, GRK6, CXCR4,
GPR17, S1PR2, MT-ND4, NAAA, NR1I3, CISD1, CDC25C, CALCA, YWHAG, FKBP1A, PRKD3, TRPA1, AKR1C1, PSMG3, IMPDH1, AKR1C2, GPER1, CA9, DBH, PIM3, GABRA3, CYP24A1, HRAS, CCND3, ARG1,
THRB, PIN1, KDM4A, CPA3, CHRM2, FABP3, SLC6A2, DNM1, ICAM1, CD81, MTOR, EPHX1, PRKDC, MMP8, NOX4, CAD, IDH1, PLA2G10, MAOA, NQO2, TNKS, BCL2L1, GSTA1, APLNR, CSNK1D,
RAF1, F2R, GRM4, CFD, CASP3, ADAMTS5, PHOSPHO1, TNF, CAPN2, FTO, GBA1, MAST3, NTRK1, PDE2A, EIF4A1, CTNNB1, TNKS2, HSPA1A, HSD11B1, ERBB2, ABCG2, PIM2, PTPRS, FLT1, GRK7,
MAPK11, VEGFA, CNR2, ACACB, ADRA2A, FCER2, HDAC3, PTGFR, STAT3, FNTA, CREBBP, PDGFRA, LCT, EZH2, GPR34, VCP, BMP1, CCNE1, ROCK1, GRIN2B, PLAT, TK1, CTSK, ADRA2B, ACP1,
PARP1, FLT3, HTR6, CHRNA7, ERBB4, LSS, BRD4, MPI, PTGER4, MIF, CAMK2B, SIRT1, MAOB, AURKA, CHRM3, ACLY, GRIN1, ITGB2, CCNB2, XIAP, GANAB, HIPK4, LDHB, FABP5, PRKCB,
VARS1, S1PR3, CASP8, EGFR, HTR1B, ESRRB, AKR1A1, MMP1, PTGDR2, ODC1, APH1B, SCN2A, ALK, ELANE, ADCY5, LNPEP, DHODH, KCNN4, MAPK3, ERN1, CNOT7, BIRC5, PTPN6, EZR, QDPR,
ZAP70, PRKCI, MAPK9, CCND2, APEX1, P2RX3, NEU4, CES1, RELA, LARS1, ADORA3, CASP1, GABRA1, ENPEP, THRA, SLC2A2, NOS2, ATP4A, ALOX12, CCR1, SHBG, OPRK1, IKBKB, SERPINE1, ADRA2C,
MTNR1B, PARP2, KDM1A, CPT1B, CCR3, PPM1B, NFKB1, TUBB3, IGFBP3, CA12, CAPN1, FNTB, ATP4B, GLUL, HCAR2, QPCT, TACR3, GLRA1, ANPEP, ADORA1, SLC9A1, CCR9, CCNB1, CCNH, CTSD,
PRMT1, ITGA4, AVPR2, NR1H3, ABAT, POLA1, MKNK2, PTP4A3, CXCL8, BCHE, MCHR1, SREBF2, CHRM4, ALOX5AP, PRKCG, PTK2, GRIN2A, CDK1, PSENEN, TERT, HTR2B, ALDH1A1, CD274, GSK3A, PSMB5,
SMO, GAA, LIG1, SCN9A, PIP5K1C, LCK, SIRT2, PLK3, JAK2, GABBR1, CES2, HDAC9, GCG, IRAK4, CTSL, F7, AKR1B10, IGFBP1, ADRB1, FOLH1, CHUK, TGM2, PON1, PGGT1B, AXL,
HDAC7, CHEK1, TTR, CA7, AGTR1, MTNR1A, CA5B, MST1R, CARM1, CYP2C19, KDM5B, STK36, ESR2, CA13, MALT1, EGLN1, EPHA2, DRD4, LRRK2, PLA2G1B, CCKBR, KLKB1, MET, HIF1A, CASR,
PIK3CB, FASN, GABRR1, TSPO, TACR2, ALPG, CPT2, XDH, ABCB1, KDM2A, HPGDS, DUSP3, TNNI3K, NCOR1, ACP3, MPO, SORT1, ENTPD2, GLRA2, BAD, SLC10A1, DPP4, DHFR, ALDH2, BRD3,
CDK9, MKNK1, PNMT, MMP16, PIK3CA, CCNA2, CA5A, ITGB3, NEK6, MARK1, ICMT, FFAR4, LGALS7, KCNMA1, OXTR, NUDT1, CDC7, NPY5R, FUT7, CPT1A, EPHX2, NR1H2, WNT3, PTGS1, CASP6,
TDP1, PRKCZ, HNF4A, HSD11B2, PPARD, GPBAR1, MVD, ITGB7, BRD9, SLC15A1, RET, PADI4, PTGIR, CXCR3, MAP2K1, DYRK1A, GPR84, FDFT1, PTGES, AKR1C4, EPHB2, NQO1, CLK3, PHLPP2, SCN10A,
TK2, KMO, PLA2G5, CMA1, CYP11B1, CASP7, PLA2G2A, DAPK1, FKBP5, LIPG, CPA1, ADAM10, HDAC8, GABRB2, SLC6A4, PSEN2, FPR1, RPS6KA3, MAP3K10, ADK, MDM2, IL2, AR, LIMK2, IGFBP4,
AMPD1, FYN, NR3C2, GBA2, CHRM5, GRB7, SLC1A3, NR4A1, TYRO3, PTPN11, DAO, CDK6, GRM2, GCGR, MAPK10, DYRK1B, PGD, ABL1, IL1B, MAP3K8, SLK, SLC2A3, KCNA5, DRD3, PGR,
MAP2K4, GLI2, HTT, SLC28A2, CCR4, FKBP4, NTRK2, AKR1C3, MMP13, ME1, CA3, GZMB, GABRB3, PFKFB3, KCNJ6, FAAH, KCNH2, MGMT, SLC7A5, RPS6KA2, KDM6B, MGAM, TAAR1, MMP10, ALB,
CSF1R, CYP2C9, ALOX15, ABCC9, CLK1, DRD5, AKT1, FLT4, MERTK, NRAS, CDK3, PRCP, LIMK1, PAK4, KISS1R, C5AR1, ACVR1, GLI1, SLC13A5, PRSS1, ACKR3, GSK3B, PTGDR, SIGMAR1, NOTUM,
PPM1A, MGLL, PLA2G7, IL6, UGT2B7, CHRNB2, NGFR, DRD1, HCRTR1, MME, MMP3, CYP1B1, G6PD, ADRB3, AHR, GPR35, CRHR1, PRKAA1, FUCA1, ALDH5A1, GLO1, CCNB3, SCD, TAOK2, ADRA1A,
RORC, MMP15, SRC, CDK2, TUBB1, FABP1, BRAF, PRKD1, LGALS3, PLAA, GCKR, CFTR, CALM1, TOP1, BDKRB1, PRKACB, TTK, KDM5A, CCNE2, PGF, PDE4C, SFRP1, PKN1, HCRTR2, ERCC5,
STK17B, HSD17B2, CHRM1, TRPV1, PDGFRB, PRKCA, NADK, CD38, PDE4D, PRKCD, STS, HSP90AB1, HSD17B3, MMP9, PDE10A, CHRNA3, CYP1A1, CBR1, PGK1, DSTYK, CYP2D6, HTR3A, IDE, PDK1, GRK2,
CCKAR, NMUR2, TAOK3, FRK, ESRRA, CDC25B, NLRP3, PLEC, PTPN2, HTR2A, OPRL1, P2RY10, DDAH1, PPARG, XPO1, PDE4B, PYGL, CDK7, TYK2, F3, DRD2, EDNRA, MCL1, CNR1, BTK,
NR1I2, GRIA1, NUAK1, CA2, EPHB4, TACR1, GABRG2, HCK, AMPD2, CDK4, CYP26B1, PIP4K2C, CTSS, CCNT1, AURKB, PITRM1, PDPK1, CYSLTR1, RXRA, FFAR1, KDM4E, POLB, OPRD1, CHRNB4, KDM4C,
CTSA, CDKL5, ITGA2B, TAS2R31, ADRA1B, MYLK, ACE, MMP25, ROCK2, TLR9, F9, PIK3R1, IDO1, MELK, PTGER2, MMP7, ADORA2A, NCOR2, RXRG, HAO1, RPS6KB1, RARB, GABRA2, TLR4, RORA,
MBD2, FGFR1, HDAC10, BCL2, SRD5A2, SLC22A12, HDAC11, DPP9, NEU3, EP300, SLC22A2, SAE1, MAPKAPK2, VAV1, TGFBR1, NR1H4, IGFBP6, ADCYAP1R1, SQLE, ADRB2, MAP2K3, PLA2G4A, PCSK7, IMPDH2, CAPNS1,
NAT1, CYP1A2, ITK, HPGD, NAALAD2, TYMP, CA1, MAPK1, PTAFR, ITGB1, S1PR1, PNP, IGFBP5, MAP2K2, PTPRF, ABCC1, LTB4R, PDE5A, JAK3, PDE7A, SLC10A2, P2RX7, PIM1, KDM5C, POLR1A,
PHKG2, NR3C1, ALOX15B, SRD5A1, RPS6KB2, CAMK4, RPS6KA5, ALPL, CDK5R1, AVPR1A, EIF4H, TYMS, NR1D1, LYN, REN, MPG, CTRC, KDM3A, MMP14, PDE4A, PYGM, HTR2C, GUSB, CSNK2A1, HDAC1,
SI, CSNK1G1, APP, HRH1, CTSC, GSR, SGK1, GAK, NCSTN, FABP2, PLAU, IGFBP2, KIF11, NEK1, DGAT1, PTK2B, PLA2G4B, SYK, KDM4D, SLC29A1, CACNA2D1, CCND1, AURKC, PADI3, TLR8,
RARG, PRKACA, HRH2, AMY1A, PTGER3, HTR1A, CCR2, RXRB, HSD17B14, P2RY12, CSNK1A1, RPS6KA4, TOP2A, KLK1, CHRNA4, F11, CACNA1G, MAP4K4, SNCA, SLC6A3, TNNT2, ITGAV, TBXAS1, CHEK2, GCK,
BRD2, SERPINA6, SLC16A1, PIK3CG, HMGCR, RPS6KA1, CXCR1, CXCR2, MPL, CDK13, KDR, SPHK1, SLC5A1, ESR1, CILK1, TRPM8, CCR5, HDAC6, MAP3K9, HTR1D, PI4KB, CCNC, PLG, MAPT, JAK1,
TBXA2R, HDAC5, ITGAL, ACHE, AOC3, KLK2, ITGB5, HDAC4, TNNI3

Set: PMC11384093-mmc1.xlsx-886-drug_target-VDR_VDR
Study: PMC11384093
